protein binding (part 2 of 4)
Rattus norvegicus, Gene Ontology annotations

Binding to a protein.

Identifier: GO:0005515
Synonyms: protein amino acid binding
Parent terms: is a binding
Child terms with annotated genes: SNARE binding (90); opsonin binding (21); complement binding (28); farnesylated protein binding (1); G-protein alpha-subunit binding (43); fibronectin binding (37); p53 binding (74); opsin binding (5); dystroglycan binding (14); signaling receptor binding (1385); calmodulin binding (122); lamin binding (19); profilin binding (12); beta-catenin binding (108); cytoskeletal protein binding (988); transcription factor binding (652); Wnt-protein binding (30); growth factor binding (147); enzyme binding (2325); protein domain specific binding (786); cytokine binding (144); clathrin binding (50); cyclin binding (33); hemoglobin binding (12); GTP-dependent protein binding (26); beta-2-microglobulin binding (12); kininogen binding (4); heat shock protein binding (152); translation initiation factor binding (32); G-protein beta-subunit binding (25); G-protein gamma-subunit binding (3); haptoglobin binding (3); ubiquitin-like protein binding (108); copper-dependent protein binding (3); GTPase activating protein binding (24); apolipoprotein binding (19); very-low-density lipoprotein particle binding (5); inhibin binding (5); nodal binding (4); co-receptor binding (11); histone binding (173); identical protein binding (2394); X11-like protein binding (1); ATP-dependent protein binding (12); laminin binding (32); proteoglycan binding (41); angiostatin binding (4); phosphatidylinositol 3-kinase binding (43); insulin binding (5); insulin receptor substrate binding (15); transmembrane transporter binding (181); S100 protein binding (20); bone sialoprotein binding (1); alpha-catenin binding (12); gamma-catenin binding (11); dynein light chain binding (11); dynein heavy chain binding (14); dynein intermediate chain binding (36); TRAIL binding (3); SMAD binding (84)
Aspect: molecular function
Further genes annotated only to more specific terms: 6181
Evidence codes: IDA direct assay; IPI physical interaction; ISS sequence or structural similarity

Genes annotated directly, continued:
- Dnm1l: enables, IPI with Bcl2l1 PMID:18250306; IPI with Bcl2l1 PMID:23792689; IPI with Mff PMID:23792689
- Dnm2: enables, IPI with Shank1 PMID:11583995; IPI with Tubg1 PMID:15048127; IPI with UniProtKB:Q8IVI9 PMID:16234328; IPI with Amph PMID:16325581; 6 more
- Dnm3: enables, IPI with Homer1 PMID:17880892
- Dpm2 (dolichyl-phosphate mannosyltransferase subunit 2, regulatory): enables, IPI with UniProtKB:Q9P2X0 PMID:10835346
- Dpy30 (dpy-30 histone methyltransferase complex regulatory subunit): enables, IPI with UniProtKB:Q9Y6D6 PMID:19651892
- Dpysl2: enables, IPI with Ppp2ca PMID:20220019
- Drd1: enables, IPI with Grin2a PMID:12408866; IPI with UniProtKB:Q62683 PMID:12408866; IPI with Drd3 PMID:18424554; IPI with UniProtKB:P35462 PMID:18424554
- Drd2: enables, IPI with Ppp1r9b PMID:10391935
- Drd3: enables, IPI with UniProtKB:P18901 PMID:18424554
- Dtnb: enables, IPI with Utrn PMID:10545507; IPI with Dmd PMID:10545507; IPI with Kif5a PMID:14600269; IPI with UniProtKB:O88998 PMID:17265465; 3 more
- Dtnbp1 (dystrobrevin binding protein 1): enables, IPI with UniProtKB:P53676 PMID:19428785; IPI with Xpo1 PMID:20921223
- Dvl3: enables, IPI with UniProtKB:O14640 PMID:10330181; IPI with Axin1 PMID:10330181
- Dync1h1: enables, IPI with Klc2 PMID:14985359; IPI with Klc1 PMID:14985359
- Dync1i1: enables, IPI with Kif5b PMID:14985359; IPI with Ttc1 PMID:14985359
- Dynll1: enables, IPI with Bcas1 PMID:16133941; IPI with UniProtKB:O88778 PMID:19380881; IPI with UniProtKB:O54918 PMID:21478148
- Dynll2: enables, IPI with Bcas1 PMID:16133941; IPI with UniProtKB:O88778 PMID:19380881
- Dynlt1: enables, IPI with Scn10a PMID:12591166; IPI with Klc2 PMID:14985359; IPI with Klc1 PMID:14985359
- E2f1: enables, IPI with UniProtKB:P23396 PMID:20605787; IPI with Rb1 PMID:9697699
- Eef1a1 (eukaryotic translation elongation factor 1 alpha 1): enables, IPI with Eef1b2 PMID:31468715; IPI with Htatip2 PMID:31468715
- Eef1b2: enables, IPI with Eef1a1 PMID:31468715
- Efnb1: enables, IPI with UniProtKB:P54763 PMID:9883737
- Egln3: enables, IPI with Bcl2 PMID:20849813
- Ehd1: enables, IPI with Pacsin2 PMID:15371016; IPI with UniProtKB:Q9Z2P6 PMID:15371016
- Eif2b5: enables, IPI with UniProtKB:P05198 PMID:11500362
- Eif2s1: enables, IPI with Rps19 PMID:3384085; IPI with Rps3a PMID:3384085; IPI with Rps24 PMID:3384085
- Eif3a: enables, IPI with UniProtKB:Q9R0N3 (occurs in type B pancreatic cell) PMID:24882364
- Eif3b: enables, IPI with UniProtKB:Q9R0N3 (occurs in type B pancreatic cell) PMID:24882364
- Eloa: enables, IPI with UniProtKB:Q03468 PMID:28292928; IPI with UniProtKB:Q93034 PMID:28292928
- Emb: enables, IPI with Slc16a7 PMID:15917240
- Eno1: enables, IPI with UniProtKB:Q5VU43-11 PMID:21569246; IPI with Plg PMID:7964722
- Eno3: enables, IPI with UniProtKB:Q5VU43-11 PMID:21569246
- Epha4: enables, IPI with Arhgef15 PMID:12775584; IPI with UniProtKB:D3ZPJ8 PMID:12775584; IPI with Cdk5r1 PMID:17143272; IPI with Cdk5 PMID:17143272; 1 more
- Epha5 (EPH receptor A5): enables, IPI with Efna5 PMID:20824214
- Epha7: enables, IPI with UniProtKB:O08992 PMID:9883737; IPI with UniProtKB:Q62083 PMID:9883737; IPI with UniProtKB:Q925T6 PMID:9883737
- Epn1: enables, IPI with UniProtKB:P39083 PMID:16537494; IPI with UniProtKB:Q06407 PMID:16537494; IPI with Dll1 PMID:22658936
- Erbb4: enables, IPI with UniProtKB:A0A0G2KB67 PMID:15219672
- Erc1: enables, IPI with Rims1 PMID:12391317; IPI with Rims1 PMID:16095618; IPI with Rims1 PMID:21241895
- Erc2: enables, IPI with Rims1 PMID:12163476
- Erp29: enables, IPI with UniProtKB:P30040-PRO_0000021197 PMID:22665516
- Esr1: enables, IPI with Dnaaf4 PMID:19423554; IPI with Stub1 PMID:21808025; IPI with Bag1 PMID:21808025; IPI with St13 PMID:21808025; 1 more
- Esr2: enables, IPI with Dnaaf4 PMID:19423554; IPI with Stub1 PMID:21808025
- Exoc2: enables, IPI with UniProtKB:P11233 PMID:12839989; IPI with UniProtKB:P11233 PMID:21241894; IPI with Exoc4 PMID:26582389
- Exoc3 (exocyst complex component 3): enables, IPI with Slc6a9 PMID:16181645; IPI with UniProtKB:Q8K3I4 PMID:17827149
- Exoc4 (exocyst complex component 4): enables, IPI with Slc6a9 PMID:16181645; IPI with UniProtKB:Q8K3I4 PMID:17827149; IPI with Prkci PMID:19885391; IPI with UniProtKB:Q8IX03-1 PMID:19885391; 1 more
- Ezr: enables, IPI with Podxl PMID:11457882; IPI with Dlg1 PMID:11726633; IPI with Nherf1 PMID:11726633; IPI with Dcc PMID:21849478
- F2rl1: enables, IPI with Tmed2 PMID:17693410
- F8a1: enables, IPI with UniProtKB:P42858 PMID:16476778; IPI with UniProtKB:P42858, UniProtKB:Q0IIG7 PMID:16476778
- Fabp1: enables, IPI with Hnf4a PMID:24140341
- Fadd: enables, IPI with Casp8 PMID:19001025
- Fam89b: enables, IPI with Cdc42bpa, Cdc42bpb PMID:25107909
- Fasn: enables, IPI with Ceacam1 PMID:16054098
- Fbln5: enables, IPI with UniProtKB:P15502 PMID:11805834
- Fbxw8 (F-box and WD repeat domain containing 8): enables, IPI with UniProtKB:O35254 PMID:21572988
- Fcer1g: enables, IPI with Clec4e PMID:23921530
- Fgfr1: enables, IPI with Plcg1 PMID:19665973; IPI with Htr1a PMID:22035699; IPI with Htr1a PMID:25485703
- Flcn: enables, IPI with Prkaa1 PMID:19914239; IPI with UniProtKB:Q13131 PMID:19914239; IPI with UniProtKB:Q8TF40 PMID:19914239; IPI with UniProtKB:Q9P278 PMID:19914239
- Fmr1: enables, IPI with UniProtKB:Q9R0N3 (occurs in type B pancreatic cell) PMID:24882364
- Fn1 (fibronectin 1): enables, IPI with Sdc4 PMID:10640397
- Fnbp1 (formin binding protein 1): enables, IPI with UniProtKB:O00401 PMID:14732713; IPI with UniProtKB:P52198 PMID:14732713; IPI with UniProtKB:P18545 PMID:16357825
- Fnta: enables, IPI with Fntb PMID:10377218; IPI with UniProtKB:P01116-2 PMID:10673434; IPI with Fntb PMID:10673434; IPI with Fntb PMID:12657282; 13 more
- Fntb: enables, IPI with Fnta PMID:10377218; IPI with Fnta PMID:10673434; IPI with Fnta PMID:12657282; IPI with Fnta PMID:12657283; 6 more
- Fos: enables, IPI with UniProtKB:Q9DGW5 PMID:14610205; IPI with Jun PMID:16876161; IPI with Jun PMID:32949970; IPI with UniProtKB:P53567 PMID:7665092; 1 more
- Foxa2: enables, IPI with UniProtKB:Q04724 PMID:10748198; IPI with Tle3 PMID:10748198
- Fst: enables, IPI with UniProtKB:P08476 PMID:16482217
- Fzd1: enables, IPI with Fzd2 (occurs in plasma membrane) PMID:14688793
- Fzd2: enables, IPI with UniProtKB:Q08463 (occurs in plasma membrane) PMID:14688793
- Fzr1: enables, IPI with Cdk5r1 PMID:18818692
- Gabbr1 (gamma-aminobutyric acid type B receptor subunit 1): enables, IPI with UniProtKB:A0A8I6A720 PMID:15304491; IPI with Gabbr2 PMID:19590495; IPI with Gabbr2 PMID:21063387; IPI with Gabbr2 PMID:21552208
- Gabbr2: enables, IPI with Gabbr1 PMID:19590495; IPI with UniProtKB:P27732 PMID:20627102; IPI with Gabbr1 PMID:21063387; IPI with Gabbr1 PMID:21552208
- Gabra1: enables, IPI with Pik3r1 PMID:16890252; IPI with Gabrg2, Gabrb3, Gabrb2, Nlgn2 PMID:28279354; IPI with Lhfpl4 PMID:28279354
- Gabra3: enables, IPI with Gphn (occurs in dendrite; occurs in neuronal cell body membrane) PMID:21880742
- Gabrb2: enables, IPI with Trak2 PMID:12034717; IPI with Gabrg2, Gabra1, Gabrb3, Nlgn2 PMID:28279354
- Gabrb3: enables, IPI with Arfgef2 PMID:15198677; IPI with Gabrg2, Gabra1, Gabrb2, Nlgn2 PMID:28279354
- Gabrg2: enables, IPI with Gabra1, Gabrb3, Gabrb2, Nlgn2 PMID:28279354
- Gap43 (growth associated protein 43): enables, IPI with Itm2b PMID:29476059
- Gapdh: enables, IPI with Chp1 PMID:15312048; IPI with Ppm1e PMID:15680915; IPI with Siah1 PMID:15951807; IPI with Slc2a4 PMID:16396496; 6 more
- Gas2l2: enables, IPI with Adora2a PMID:23994616
- Gch1: enables, IPI with Gchfr PMID:11818540; IPI with Gchfr PMID:15448133
- Gchfr (GTP cyclohydrolase I feedback regulator): enables, IPI with Gch1 PMID:11818540; IPI with Gch1 PMID:15448133
- Gck: enables, IPI with Gckr PMID:10601273; IPI with Gckr PMID:19807849
- Gckr: enables, IPI with Gck PMID:10601273; IPI with UniProtKB:P35557 PMID:16173921
- Get4 (guided entry of tail-anchored proteins factor 4): enables, IPI with Eipr1 PMID:27191843
- Gfap: enables, IPI with UniProtKB:P13473-1 PMID:20797626
- Gfi1: enables, IPI with UniProtKB:Q96KQ7 PMID:16287849; IPI with UniProtKB:Q13105-1 PMID:19164764; IPI with UniProtKB:Q60821 PMID:19164764
- Gfra1: enables, IPI with Gdnf PMID:10545102; IPI with UniProtKB:Q92673 (occurs in endosome; occurs in multivesicular body) PMID:23333276
- Gga3: enables, IPI with Ntrk1 PMID:26446845
- Ghsr: enables, IPI with UniProtKB:Q8JFY4 PMID:12630926
- Gipc1: enables, IPI with Plekhg5 (occurs in plasma membrane) PMID:16467373
- Git1: enables, IPI with Ptk2, Arhgef7, Grip1, Pxn PMID:12473661; IPI with UniProtKB:Q9ES28 PMID:21295525; IPI with Arhgef7, Grin3a PMID:24297929
- Gja1: enables, IPI with UniProtKB:P48745 PMID:15181016; IPI with UniProtKB:P48745 PMID:15213231; IPI with UniProtKB:Q8VCZ6 (occurs in gap junction) PMID:15709751; IPI with UniProtKB:Q562C0 (occurs in heart) PMID:17673670; 7 more
- Gjb2: enables, IPI with UniProtKB:Q8CBC4-3 PMID:19864490
- Gls: enables, IPI with UniProtKB:Q86WG3 PMID:16899818; IPI with UniProtKB:Q86WG3 PMID:18628984
- Gmeb2: enables, IPI with UniProtKB:Q9Y692-2 PMID:10894151
- Gnai1: enables, IPI with Rgs14 PMID:11387333; IPI with Rgs12 PMID:11387333; IPI with Rgs14 PMID:16870394; IPI with UniProtKB:P97492 PMID:17635935; 2 more
- Gnai2: enables, IPI with Rgs14 PMID:11387333; IPI with Rgs12 PMID:11387333
- Gnai3: enables, IPI with Rgs14 PMID:11387333; IPI with Rgs12 PMID:11387333; IPI with Wasf1 PMID:16530190; IPI with Rgs14 PMID:16870394; 4 more
- Gnao1: enables, IPI with UniProtKB:P17612 PMID:17148597; IPI with UniProtKB:Q9NS28 PMID:21685921; IPI with Rgs8 PMID:9394004
- Gnb1: enables, IPI with Wasf1 PMID:16530190
- Gne: enables, IPI with UniProtKB:Q05516 PMID:17118363
- Gnl3 (G protein nucleolar 3): enables, IPI with Tp53 PMID:12464630
- Golga2 (golgin A2): enables, IPI with Uso1 PMID:10679020; IPI with Uso1 PMID:10769027; IPI with UniProtKB:O35254 PMID:11739401; IPI with UniProtKB:O00506 PMID:15037601; 3 more
- Gorasp1: enables, IPI with Golga2 PMID:11739401; IPI with Tmed2 (occurs in Golgi membrane) PMID:11739402; IPI with UniProtKB:P0DL28 PMID:21572988; IPI with UniProtKB:Q8N3Y1 PMID:21572988
- Gorasp2: enables, IPI with Blzf1 (occurs in Golgi membrane) PMID:11739401; IPI with Tmed9 (occurs in Golgi membrane) PMID:11739402; IPI with Tmed2 (occurs in Golgi membrane) PMID:11739402; IPI with Tmed10 (occurs in Golgi membrane) PMID:11739402; 2 more
- Gosr1: enables, IPI with Uso1 (occurs in Golgi membrane) PMID:11927603; IPI with Stx5 (occurs in Golgi membrane) PMID:11927603
- Gpc1: enables, IPI with UniProtKB:O94813 PMID:11375980
- Gpc2: enables, IPI with UniProtKB:P21741 PMID:12084985; IPI with Ptn PMID:27671118
- Gphn: enables, IPI with UniProtKB:P48167 PMID:15215304; IPI with Arhgef9 PMID:16616186; IPI with UniProtKB:P48168 PMID:21829170
- Gpm6a: enables, IPI with Oprm1 (occurs in cytoplasmic vesicle; occurs in plasma membrane) PMID:17548356
- Grb14: enables, IPI with UniProtKB:P11362 PMID:20932831
- Grb2: enables, IPI with Ntrk1 PMID:10748052; IPI with UniProtKB:P35568 PMID:11694516; IPI with Shc1 PMID:11694516; IPI with UniProtKB:P18031 PMID:12023880; 3 more
- Grb7: enables, IPI with UniProtKB:P00533 PMID:31585087
- Grem1: enables, IPI with Slit1 PMID:15528323; IPI with UniProtKB:Q9WVC1 PMID:15528323
- Gria1: enables, IPI with Gria2 PMID:11348590; IPI with Pdlim4 PMID:15456832; IPI with Igsf11 PMID:16108831; IPI with Gria2 PMID:16338934; 18 more
- Gria2: enables, IPI with Pick1 PMID:10027300; IPI with Pick1 (occurs in synapse) PMID:10027300; IPI with Pick1 (occurs in synapse) PMID:10340301; IPI with UniProtKB:Q9QYH1 PMID:10558890; 30 more
- Gria3: enables, IPI with Pick1 PMID:10027300; IPI with Pick1 PMID:10340301; IPI with Grip1 PMID:11891216; IPI with Pick1 PMID:11891216; 3 more
- Gria4: enables, IPI with Grip1 PMID:11891216; IPI with Grip1 PMID:11931740; IPI with Prkcg PMID:12471040; IPI with Mapk8 PMID:18188153; 2 more
- Grik1: enables, IPI with Klhl17 PMID:17062563; IPI with Grik2 PMID:34706237; IPI with Grik3 PMID:34706237
- Grik2: enables, IPI with Klhl17 PMID:17062563; IPI with Pias3 PMID:17486098; IPI with Ube2i PMID:17486098; IPI with Sumo1 PMID:17486098; 5 more
- Grik3 (glutamate ionotropic receptor kainate type subunit 3): enables, IPI with Grik1 PMID:34706237
- Grin1: enables, IPI with Dlg4 PMID:16054660; IPI with Pdzk1 PMID:16054660; IPI with UniProtKB:Q460M5 PMID:16495444; IPI with UniProtKB:Q80TG9 PMID:16495444; 9 more
- Grin2a: enables, IPI with Dlg4 PMID:10336672; IPI with UniProtKB:P18901 PMID:12408866; IPI with UniProtKB:Q8R4I7 PMID:19243221; IPI with UniProtKB:P05480 PMID:21199370; 5 more
- Grin2b: enables, IPI with Rasgrf1 PMID:14622581; IPI with UniProtKB:P11798 PMID:16120608; IPI with Dlg3 PMID:16427633; IPI with UniProtKB:Q460M5 PMID:16495444; 20 more
- Grin2c: enables, IPI with UniProtKB:Q63ZW7 PMID:9647694
- Grin2d: enables, IPI with UniProtKB:Q63ZW7 PMID:9647694
- Grin3a: enables, IPI with Map1s PMID:17658481; IPI with Git1 PMID:24297929
- Grip1: enables, IPI with Gria2 PMID:11891216; IPI with Gria3 PMID:11891216; IPI with Gria4 PMID:11891216; IPI with Grm7 PMID:11891216; 18 more
- Grip2: enables, IPI with UniProtKB:Q8VHY0 PMID:12458226
- Grm1: enables, IPI with Ppp1cc PMID:14519764
- Grm2: enables, IPI with UniProtKB:Q96S59 PMID:18555800; IPI with Htr2a PMID:19590495
- Grm4: enables, IPI with UniProtKB:O08599-1 PMID:19822743
- Grm5: enables, IPI with Ppp1cc PMID:14519764; IPI with Homer2 PMID:15758184; IPI with Homer1 PMID:15758184; IPI with Tamalin PMID:17396155; 2 more
- Grm7: enables, IPI with Grip1 PMID:11891216; IPI with Pick1 PMID:11891216; IPI with Ppp1cc PMID:14519764
- Gsk3b: enables, IPI with Axin1 PMID:10228155; IPI with UniProtKB:P49841 PMID:9482734
- Gskip: enables, IPI with Prkar2a PMID:20007971
- Gucy1a2: enables, IPI with Dlg4 PMID:11572861; IPI with UniProtKB:Q62108 PMID:17950729
- Gucy1b1: enables, IPI with Dlg4 PMID:11572861
- Gucy2d: enables, IPI with Ncald PMID:18178149
- Habp4: enables, IPI with Mef2c PMID:15862299
- Hand2: enables, IPI with Mef2c PMID:15486975
- Hap1: enables, IPI with Hgs (occurs in neuron projection terminus) PMID:12021262; IPI with UniProtKB:P42858 PMID:18615096; IPI with UniProtKB:Q14203 PMID:18615096; IPI with UniProtKB:P42858 PMID:9285789; 4 more
- Hax1: enables, IPI with Abcb11 (occurs in apical plasma membrane) PMID:15159385; IPI with Abcb4 PMID:15159385; IPI with UniProtKB:Q6PSM0 PMID:15159385
- Hba-a1 (hemoglobin alpha, adult chain 1): enables, IPI with UniProtKB:P03129 PMID:12072504
- Hba-a2: enables, IPI with UniProtKB:P03129 PMID:12072504
- Helb: enables, IPI with Eipr1 PMID:27191843
- Hes1: enables, IPI with UniProtKB:Q9QUS4 PMID:11486045
- Hgs: enables, IPI with Hap1 (occurs in neuron projection terminus) PMID:12021262; IPI with Hap1 (occurs in cytoplasmic vesicle) PMID:12021262
- Hmox2: enables, IPI with UniProtKB:P62157 PMID:15175337
- Hnf4a: enables, IPI with Fabp1 PMID:24140341
- Hnrnpm: enables, IPI with Sfpq PMID:19874820; IPI with Nono PMID:19874820
- Hnrnpu: enables, IPI with Top2b PMID:20554522; IPI with Myo6 (occurs in nucleus; occurs in perinucleolar compartment) PMID:29293066
- Homer1: enables, IPI with UniProtKB:Q6WQJ1 PMID:17584991; IPI with Dnm3 PMID:17880892; IPI with UniProtKB:Q3UVX5 PMID:23911326
- Homer2: enables, IPI with UniProtKB:Q6WQJ1 PMID:17584991
- Hook1: enables, IPI with Vps18 PMID:14668490
- Hpca: enables, IPI with UniProtKB:P14100 PMID:16470652
- Hras: enables, IPI with Rgs14 PMID:19319189; IPI with Rgs14 PMID:19878719
- Hsp90aa1: enables, IPI with Sgta PMID:15708368; IPI with Lamp2 PMID:18644871; IPI with Hsp90ab1, Pdcl3 PMID:27496612
- Hsp90ab1 (heat shock protein 90 alpha family class B member 1): enables, IPI with Lamp2 PMID:18644871; IPI with UniProtKB:P0C865 PMID:23428871; IPI with Hsp90aa1, Pdcl3 PMID:27496612
- Hspa1a: enables, IPI with Stub1 PMID:19237536; IPI with Wt1 PMID:9553041
- Hspa1b: enables, IPI with Stub1 PMID:19237536; IPI with Wt1 PMID:9553041
- Hspa5: enables, IPI with Sigmar1 PMID:17981125; IPI with UniProtKB:P06882 PMID:7916014; IPI with Erp29 PMID:9714535
- Hspa8: enables, IPI with Sgta PMID:15708368; IPI with Ctsc (occurs in liver) PMID:18307834
- Hspa9 (heat shock protein family A (Hsp70) member 9): enables, IPI with Itpr1, Vdac1 PMID:17178908
- Hspd1: enables, IPI with UniProtKB:Q63690 PMID:16579988
- Htatip2: enables, IPI with Eef1a1 PMID:31468715
- Htr1a: enables, IPI with Yif1b PMID:18685031; IPI with Fgfr1 PMID:22035699; IPI with Fgfr1 PMID:25485703
- Htr2a: enables, IPI with Grm2 PMID:19590495
- Htr2b: enables, IPI with Agtr1a PMID:19023134
- Htr6: enables, IPI with Map1b PMID:24614691
- Htt (huntingtin): enables, IPI with Itpr1 PMID:12873381
- Id2: enables, IPI with Tcf3 PMID:15831523
- Igf2 (insulin-like growth factor 2): enables, IPI with Igfbp2 PMID:2538475; IPI with Igfbp2 PMID:2974285
- Igsf11: enables, IPI with Dlg4 PMID:16108831; IPI with Dlg4 PMID:26595655
- Ikbkb (inhibitor of nuclear factor kappa B kinase subunit beta): enables, IPI with Snap23 (occurs in membrane raft) PMID:18692471
- Ilf3: enables, IPI with Prmt1 PMID:10749851
- Ina: enables, IPI with Nsmf PMID:23452857
- Inpp5d: enables, IPI with UniProtKB:Q15642-1 PMID:26751515; IPI with UniProtKB:Q96RU3 PMID:26751515
- Insr: enables, IPI with Jak2 PMID:8912646
- Ip6k1: enables, IPI with Rab3il1 PMID:11516400
- Irs1: enables, IPI with UniProtKB:P06213 PMID:10026153; IPI with UniProtKB:P06213 PMID:10660596; IPI with UniProtKB:P18031 PMID:10660596; IPI with UniProtKB:P27986 PMID:10660596; 23 more
- Itga7: enables, IPI with Comp PMID:20019333
- Itgb3: enables, IPI with Ccn5 PMID:24488697
- Itm2b: enables, IPI with Syp PMID:29476059; IPI with Gap43 PMID:29476059; IPI with Dlg4 PMID:29476059
- Itpr1: enables, IPI with UniProtKB:P42858 PMID:12873381; IPI with UniProtKB:P51111 PMID:12873381; IPI with Hap1 PMID:12873381; IPI with Hspa9, Vdac1 PMID:17178908; 2 more
- Itpr2: enables, IPI with UniProtKB:O35425 PMID:23884412
- Itpr3: enables, IPI with Stx1b PMID:21424589; IPI with UniProtKB:O35425 PMID:23884412
- Izumo1: enables, IPI with Wdr54 PMID:37951137
- Izumo1r: enables, IPI with Wdr54 PMID:37951137
- Jag1: enables, IPI with UniProtKB:Q03350 PMID:20472562; IPI with UniProtKB:Q07954 PMID:20472562
- Jak2: enables, IPI with Sirpa (occurs in macrophage) PMID:16055727; IPI with UniProtKB:P15127 PMID:8912646; IPI with Ptpn11 PMID:8912646
- Jun (Jun proto-oncogene, AP-1 transcription factor subunit): enables, IPI with UniProtKB:Q9DGW5 PMID:14610205; IPI with Fos PMID:16876161; IPI with Mapk8 PMID:18046461; IPI with Fos PMID:32949970
- Jup: enables, IPI with UniProtKB:Q02487 PMID:21062920
- Kalrn: enables, IPI with Hap1 PMID:9285789
- Kank2 (KN motif and ankyrin repeat domains 2): enables, IPI with Arhgdia PMID:25961457
- Kat5: enables, IPI with Apbb1 PMID:19282473
- Kcna1: enables, IPI with Lgi1 PMID:16504945; IPI with UniProtKB:P78352 PMID:7477295
- Kcna2: enables, IPI with UniProtKB:P78352 PMID:7477295
- Kcna3 (potassium voltage-gated channel subfamily A member 3): enables, IPI with UniProtKB:Q9WTW3 PMID:19773357; IPI with UniProtKB:O94855 PMID:27802162; IPI with UniProtKB:Q9WTW3 PMID:27802162; IPI with UniProtKB:Q9WTW3 PMID:32370164; 1 more
- Kcna4: enables, IPI with UniProtKB:P78352 (occurs in perinuclear region of cytoplasm; occurs in cell surface) PMID:10433268; IPI with Lgi1 PMID:16504945; IPI with UniProtKB:P78352 (occurs in perinuclear region of cytoplasm; occurs in cell surface) PMID:7477295
- Kcnab1: enables, IPI with Kcna1 PMID:10585425; IPI with Lgi1 PMID:16504945
- Kcnb1: enables, IPI with Kcne3 PMID:12954870; IPI with Stx1a PMID:17301173; IPI with Stx1a PMID:18167541; IPI with Kcne1 PMID:19219384; 3 more
- Kcnc1: enables, IPI with Kcne3 PMID:12954870
- Kcnd3: enables, IPI with Kcnip1 PMID:14980207; IPI with UniProtKB:Q9NZI2 PMID:17057713; IPI with UniProtKB:Q8N608 PMID:27198182
- Kcne3: enables, IPI with Kcnq1 PMID:21911611
- Kcnh1: enables, IPI with Rabep1 PMID:22841712
- Kcnh2 (potassium voltage-gated channel subfamily H member 2): enables, IPI with Cav3 (occurs in regular ventricular cardiac myocyte) PMID:22879586
- Kcnip1: enables, IPI with Kcnd3 PMID:14980207
- Kcnj10: enables, IPI with UniProtKB:Q15049 (occurs in glioblast) PMID:19931615
- Kcnj2: enables, IPI with Dlg1 PMID:22509027
- Kcnj3: enables, IPI with UniProtKB:P00517 PMID:19765080
- Kcnj6 (potassium inwardly-rectifying channel, subfamily J, member 6): enables, IPI with Snx27 PMID:17828261
- Kcnj8: enables, IPI with Gja1 PMID:22960107; IPI with UniProtKB:P23242 (occurs in cytosol; occurs in plasma membrane) PMID:22960107
- Kcnk2: enables, IPI with UniProtKB:P50150 PMID:23021213
- Kcnk3: enables, IPI with Kcnk9 PMID:15282272
- Kcnk9: enables, IPI with Kcnk3 PMID:15282272
- Kcnma1 (potassium calcium-activated channel subfamily M alpha 1): enables, IPI with Mbp PMID:17610306
- Kcnq1: enables, IPI with Kcne3 PMID:21911611
- Khdrbs1: enables, IPI with Pik3r1 PMID:10437794; IPI with UniProtKB:Q15424 PMID:15345239; IPI with UniProtKB:Q96MU7 PMID:15345239
- Khsrp: enables, IPI with A1cf PMID:10781591
- Kidins220 (kinase D-interacting substrate 220): enables, IPI with UniProtKB:P46109 PMID:16284401; IPI with Rapgef2 PMID:17724123
- Kif1a: enables, IPI with UniProtKB:A0A142I9X8 PMID:23245325; IPI with Syt4 PMID:29166604; IPI with Tanc2, UniProtKB:O75334, UniProtKB:P0DP23 PMID:30021165
- Kif1b: enables, IPI with Chp1 PMID:12204119
- Kif5a (kinesin family member 5A): enables, IPI with Dtnb PMID:14600269
- Kif5b: enables, IPI with Dync1i1 PMID:14985359; IPI with UniProtKB:P37840 PMID:16176937; IPI with Prkar1a PMID:17610895; IPI with UniProtKB:Q9UPV9 PMID:24995978
- Kif5c: enables, IPI with UniProtKB:Q8IXI2 (occurs in mitochondrion) PMID:19135897
- Klc1: enables, IPI with UniProtKB:P68619 PMID:14963148; IPI with Tor1a PMID:14970196; IPI with Dync1h1 PMID:14985359; IPI with Dynlt1 PMID:14985359; 3 more
- Klhl17: enables, IPI with Dlg4 PMID:16054660; IPI with Pdzk1 PMID:16054660; IPI with UniProtKB:Q9QUH6 PMID:16054660; IPI with Cul3 PMID:17062563; 3 more
- Klhl41: enables, IPI with UniProtKB:Q80XB4 PMID:12692149
- Kpna1: enables, IPI with Nsmf PMID:18303947
- Kpnb1: enables, IPI with Nup62 PMID:8707840; IPI with Nup58 PMID:8707840; IPI with Nup54 PMID:8707840
- Kras: enables, IPI with Rgs14 PMID:19319189
- Krt19: enables, IPI with Dmd PMID:15247274
- Krt8: enables, IPI with Dmd PMID:15247274
- L1cam: enables, IPI with Shtn1 PMID:18519736
- Lamp2: enables, IPI with UniProtKB:Q6AYS3 (occurs in lysosomal membrane) PMID:12505983; IPI with Hsp90ab1 PMID:18644871; IPI with Hsp90aa1 PMID:18644871
- Lamtor1: enables, IPI with UniProtKB:O88653 PMID:19177150; IPI with Lamtor3 PMID:19177150; IPI with UniProtKB:Q9JHS3 PMID:19177150
- Lamtor1l1: enables, IPI with UniProtKB:O88653 PMID:19177150; IPI with Lamtor3 PMID:19177150; IPI with UniProtKB:Q9JHS3 PMID:19177150
- Lamtor3: enables, IPI with Lamtor1 PMID:19177150
- Ldlrap1: enables, IPI with Lrp2 PMID:14528014; IPI with UniProtKB:P01130 PMID:22509010
- Lep: enables, IPI with Lrp2 (occurs in choroid plexus epithelial cell) PMID:17324488
- Leprotl1: enables, IPI with Rab13 PMID:23772379; IPI with UniProtKB:P51153 (occurs in perinuclear region of cytoplasm; occurs in cell periphery) PMID:23772379
- Lgi1: enables, IPI with Kcna1 PMID:16504945; IPI with Kcna4 PMID:16504945; IPI with Kcnab1 PMID:16504945; IPI with Dlg4 PMID:16990550; 2 more
- Lhfpl4: enables, IPI with Gabrg2, Gabra1, Gabrb3, Gabrb2 PMID:28279354; IPI with Gabra1 PMID:28279354; IPI with Lhfpl4 PMID:28279354
- Lin7b: enables, IPI with Baiap2 PMID:14596909
- Lipe: enables, IPI with Plin5 PMID:24303154
- LOC103689940 (pancreatic alpha-amylase-like): enables, IPI with Mta1 PMID:10933808
- LOC120100609: enables, IPI with Mta1 PMID:10933808
- LOC120100610: enables, IPI with Mta1 PMID:10933808
- LOC134484027: enables, IPI with UniProtKB:P42858 PMID:16476778; IPI with UniProtKB:P42858, UniProtKB:Q0IIG7 PMID:16476778
- Lrfn2: enables, IPI with Dlg4 PMID:16495444; IPI with Grin1 PMID:16495444; IPI with Grin2b PMID:16495444; IPI with Dlg1 PMID:16495444; 2 more
- Lrp1: enables, IPI with UniProtKB:O95704 PMID:12153398
- Lrp2: enables, IPI with Dab2 PMID:10769163; IPI with Mb PMID:12724130; IPI with UniProtKB:Q5SW96 PMID:14528014; IPI with Dab2 (occurs in choroid plexus epithelial cell) PMID:16306401; 6 more
- Lrp4: enables, IPI with Agrn PMID:18957220; IPI with Agrn PMID:22302937
- Lrpap1: enables, IPI with UniProtKB:P98155 PMID:10571241; IPI with UniProtKB:Q924X6 PMID:10571241
- Lrrc7: enables, IPI with Dlg4 PMID:12390249; IPI with Cnksr2 PMID:12390249; IPI with Camk2a PMID:16120608; IPI with UniProtKB:P11798 PMID:16120608
- Lurap1: enables, IPI with Cdc42bpa PMID:18854160; IPI with Cdc42bpb PMID:18854160
- Lyn: enables, IPI with Plscr1 PMID:18579528
- Lzts3: enables, IPI with Sipa1l1 PMID:16522626
- Macf1: enables, IPI with Axin1 PMID:16815997; IPI with UniProtKB:O75581 PMID:16815997
- Mafb: enables, IPI with Fos PMID:9571165
- Mag: enables, IPI with Rtn4rl2 PMID:15673660; IPI with Rtn4r PMID:15673660; IPI with Rtn4rl2 PMID:19420245; IPI with Rtn4r PMID:19420245
- Magi2: enables, IPI with Rapgef2 PMID:10548487; IPI with Tamalin PMID:12586822; IPI with Grid2 PMID:12589829; IPI with UniProtKB:P60484 PMID:15951562; 8 more
